Organism: Homo sapiens
Source: Harmonizome dataset HMDB Metabolites of Enzymes
Set type: metabolite
Association: protein-metabolite associations by manual literature curation
Measurement: association by literature curation

Genes (34):
MOGAT3 CPT2 DGAT1 SLC27A1 PNPLA3 P4HB LPL PNLIPRP2 LIPF PNPLA4 DGAT2 CPT1A CD36 APOC3 CPT1B APOE CES1 MTTP PLB1 PNLIPRP1 MGLL APOA4 APOA5 LIPE LIPC
CEL LIPA CETP MOGAT2 APOB PNLIP LIPG MOGAT1 APOA1

Gene set: TG(20:1(11Z)/18:2(9Z,12Z)/20:5(5Z,8Z,11Z,14Z,17Z))
Link: http://www.hmdb.ca/metabolites/HMDB50600
